Set: MP:0002007 increased cellular sensitivity to gamma-irradiation
Species: Mus musculus
Database: Enrichr library MGI Mammalian Phenotype 2017
Set type: genes associated with a phenotype

Genes (41):
- Akt1 (Akt serine/threonine kinase 1)
- Apex1 (apurinic/apyrimidinic endonuclease 1)
- Atm (ataxia telangiectasia mutated)
- Rad54l (RAD54 like (S. cerevisiae))
- Bad (BCL2-associated agonist of cell death)
- Ccng1 (cyclin G1)
- Cdc25a (cell division cycle 25A)
- Cdkn1a (cyclin dependent kinase inhibitor 1A)
- Cops6 (COP9 signalosome subunit 6)
- Cradd (CASP2 and RIPK1 domain containing adaptor with death domain)
- Crebbp (CREB binding protein)
- Eef1a2 (eukaryotic translation elongation factor 1 alpha 2)
- Elavl1 (ELAV like RNA binding protein 1)
- Ercc3 (excision repair cross-complementing rodent repair deficiency, complementation group 3)
- Fen1 (flap structure specific endonuclease 1)
- Hmgn1 (high mobility group nucleosomal binding domain 1)
- Lig4 (ligase IV, DNA, ATP-dependent)
- Mcm8 (minichromosome maintenance 8 homologous recombination repair factor)
- Mcm9 (minichromosome maintenance 9 homologous recombination repair factor)
- Mcph1 (microcephaly, primary autosomal recessive 1)
- Mxd3 (Max dimerization protein 3)
- Nbn (nibrin)
- Ninj1 (ninjurin 1)
- Parp14 (poly (ADP-ribose) polymerase family, member 14)
- Parp2 (poly (ADP-ribose) polymerase family, member 2)
- Pnp (purine-nucleoside phosphorylase)
- Prkdc (protein kinase, DNA activated, catalytic polypeptide)
- Ptgs1 (prostaglandin-endoperoxide synthase 1)
- Rad50 (RAD50 double strand break repair protein)
- Rad54b (RAD54 homolog B (S. cerevisiae))
- Rad9b (RAD9 checkpoint clamp component B)
- Rnf8 (ring finger protein 8)
- Sirt1 (sirtuin 1)
- Sod2 (superoxide dismutase 2, mitochondrial)
- Stat6 (signal transducer and activator of transcription 6)
- Trp73 (transformation related protein 73)
- Wee1 (WEE 1 homolog 1 (S. pombe))
- Xrcc2 (X-ray repair complementing 2)
- Rad51 (RAD51 recombinase)
- Xrcc4 (X-ray repair complementing 4)
- Xrcc6 (X-ray repair cross complementing 6)
